endoplasmic reticulum mannose trimming
Homo sapiens, Harmonizome dataset GO Biological Process Annotations 2025

Link: http://amigo.geneontology.org/amigo/term/GO:1904380
Set type: biological process
Association: gene-biological process associations from curated gene annotations
Measurement: association by literature curation

Genes (10):
AMFR, MARCHF6, RNF103, RNF139, RNF185, RNF5, SYVN1, TRIM13, UGGT1, UGGT2
